Organism: Drosophila melanogaster
Source: Alliance of Genome Resources disease annotations
Evidence codes: IEA electronic annotation

Associated genes (12):
- arm (armadillo): marker via orthology, IEA based on CTNNB1 (Hsa)
- Axn (Axin): marker via orthology, IEA based on AXIN2 (Hsa)
- CG5282 (uncharacterized protein): implicated via orthology, IEA based on DPEP1 (Hsa)
- CG6154 (uncharacterized protein): implicated via orthology, IEA based on DPEP1 (Hsa)
- dally (division abnormally delayed): marker via orthology, IEA based on GPC3 (Hsa)
- mil (milkah): marker via orthology, IEA based on NAP1L1 (Hsa)
- Nap1 (Nucleosome assembly protein 1): marker via orthology, IEA based on NAP1L1 (Hsa)
- rdx (roadkill): marker via orthology, IEA based on SPOP (Hsa)
- salm (spalt major): marker via orthology, IEA based on SALL4 (Hsa)
- salr (spalt-related): marker via orthology, IEA based on SALL1 (Hsa), SALL4 (Hsa)
- smo (smoothened): marker via orthology, IEA based on SMO (Hsa)
- zfh2 (Zn finger homeodomain 2): marker via orthology, IEA based on ZFHX3 (Hsa)

Disease: hepatoblastoma
A malignant neoplasm occurring in young children, primarily in the liver, composed of tissue resembling embryonal or fetal hepatic epithelium, or mixed epithelial and mesenchymal tissues. (Stedman, 25th ed)
Identifier: DOID:687
Synonyms: HBL; hepatoblastomas
Parent terms: is a liver cancer; is a Complex and Mixed Neoplasms
